ITFG1
Homo sapiens, Harmonizome dataset Pathway Commons Protein-Protein Interactions

integrin alpha FG-GAP repeat containing 1.  (NCBI Entrez Gene Database, 81533)

Link: http://www.ncbi.nlm.nih.gov/gene/81533
Set type: interacting protein
Association: protein-protein associations from low-throughput or high-throughput protein-protein interaction data
Measurement: association by data aggregation

Genes (10):
CDC73 FBXO6 HMOX2 MRPL44 NUDT3 SERBP1 SIRAL1 TAF1D TNFRSF14 UBC
